Organism: Homo sapiens
Source: Rat Genome Database disease ontology annotations
Evidence codes: EXP inferred from experiment; IAGP association of genotype and phenotype

Genes annotated directly (1):
- TBX4 (T-box transcription factor 4): EXP from CTD; IAGP from ClinVar; IAGP from OMIM; 5 more

Disease: ischiocoxopodopatellar syndrome
A dysostosis characterized by hypoplasia or aplasia of the patellas and various anomalies of the pelvis and feet that has material basis in heterozygous mutation in the TBX4 gene on chromosome 17q23.2.
Identifier: DOID:0111382
Synonyms: congenital coxa vara, patella aplasia and tarsal synostosis; coxopodipatellar syndrome; coxo-podo-patellar syndrome; coxopodopatellar syndrome; ICPPS; ischiocoxopodopatellar syndrome with or without pulmonary arterial hypertension
Parent terms: is a autosomal dominant disease; is a synostosis; is a Coxa Vara
